# oligodendrocyte differentiation

Organism: Homo sapiens
Source: Harmonizome dataset GO Biological Process Annotations 2023
Set type: biological process
Association: gene-biological process associations from curated gene annotations
Measurement: association by literature curation

The process in which a relatively unspecialized cell acquires the specialized features of an oligodendrocyte. An oligodendrocyte is a type of glial cell involved in myelinating the axons of neurons in the central nervous system. (Gene Ontology, GO_0048709)

Genes (20):
EIF2B3, NSUN5, EIF2B4, MYRF, HES5, EIF2B2, SOX13, SOX6, SOX9, EIF2B1, PRDM8, TPPP, SOX10, CDK5, ZNF488, SLC8A3, EIF2B5, SHH, SOX8, PTPRZ1

Link: http://amigo.geneontology.org/amigo/term/GO_0048709
